Relations of Homo sapiens PACS2 in curated interaction databases, through Pathway Commons

PACS2 interacts with AGR2 (BioGRID) [PMID 30575818]; ANAPC15 (IntAct/BioGRID) [PMID 26496610]; ASPM (IntAct/BioGRID) [PMID 26496610]; BID (BIND) [PMID 15692567]; BIRC2 (BioGRID) [PMID 24633224]; BIRC3 (BioGRID) [PMID 24633224]; LEAP2 (BioGRID) [PMID 33961781]; LRRC46 (IntAct/BioGRID) [PMID 26186194, 28514442, 33961781]; NBPF15 (IntAct) [PMID 23455924]; PKD2 (BIND/HPRD) [PMID 15692563]; RSRP1 (IntAct/BioGRID) [PMID 26496610]; SFN (IntAct) [PMID 15778465]; TINF2 (IntAct/BioGRID) [PMID 26496610]; TRAF2 (BioGRID) [PMID 24633224]; TRIM67 (BioGRID) [PMID 36215168]; WDR37 (IntAct/BioGRID) [PMID 26186194, 28514442, 33961781]; YWHAB (IntAct/BioGRID) [PMID 28514442, 33961781]; YWHAG (IntAct/BioGRID) [PMID 28514442, 33961781]; YWHAH (IntAct/BioGRID) [PMID 28514442, 33961781]; YWHAQ (IntAct/BioGRID) [PMID 28514442, 33961781]; YWHAZ (IntAct/BioGRID) [PMID 19481529, 28514442, 33961781].